Organism: Homo sapiens
Source: TFLink, small-scale evidence

Targets (1):
- OTX2 (orthodenticle homeobox 2): inferred by curator [TRED]; PMID 17202159

Transcription factor: HOXB2 (homeobox B2)
